# Halo nevus

Organism: Homo sapiens
Source: DisGeNET, all sources
Class: Neoplastic Process

Score below 0.1, mostly text-mined (13):
CD274 CCR5 GH1 CXCR3 GZMB HLA-C HLA-DRB1 CXCL10 TRBV20OR9-2 IFI30 IL22 IL26 RBM45

UMLS: C0474824
